Set: Systemic candidiasis
Species: Homo sapiens
Database: Enrichr library DisGeNET
Set type: genes associated with a disease
Resource: https://www.disgenet.org

Genes (45):
CHEK1, APCS, CCL5, IL17A, HSP90AA1, CCL3, THBS1, IGHG3, SETD1A, IL10, CLEC7A, FCGR1A, P2RX5, CX3CR1, IRGM, CARD9, SH2D1A, NR5A2, MBL2, CCL4, NBEAL1, CXCR1, IL6, TNF, ITGAM,
ATG16L1, MIR211, CTSC, MYRF, VAV1, SERPINB6, CCR5, ITGB2, MBL3P, CDR3, BUB1B, ZC3H12A, CAP1, ENO1, CCR1, CXCR2, TLR9, IL1B, MIR204, ERN1
